Disease: agenesis of corpus callosum, cardiac, ocular, and genital syndrome
Species: Xenopus laevis
Database: Alliance of Genome Resources disease annotations
Description: A syndrome that is characterized by global developmental delay and/or intellectual disability, corpus callosum agenesis or hypoplasia, craniofacial dysmorphisms, and ocular, cardiac, and genital anomalies and that has material basis in heterozygous mutation in the CDH2 gene on chromosome 18q12.
Identifier: DOID:0080948
Synonyms: ACOGS
Parent terms: is a heart disease; is a reproductive system disease; is a syndrome; is a eye disease; is a Agenesis of Corpus Callosum
Evidence codes: IEA electronic annotation

Associated genes (2):
- cdh2.L (cadherin 2 L homeolog): implicated via orthology, IEA based on CDH2 (Hsa)
- cdh2.S (cadherin 2 S homeolog): implicated via orthology, IEA based on CDH2 (Hsa)
